Organism: Arabidopsis thaliana
Source: Gene Ontology annotations
Aspect: molecular function
Evidence codes: IBA biological aspect of ancestor; IDA direct assay

Genes annotated directly (3):
- PUMP1 (plant uncoupling mitochondrial protein 1): enables, IDA PMID:17148605; IBA
- UCP2 (uncoupling protein 2): enables, IBA
- UCP5 (uncoupling protein 5): enables, IDA PMID:16473895

GO term: oxidative phosphorylation uncoupler activity
Enables the transfer of protons from mitochondrial intermembrane space into mitochondrial matrix, dissipating the proton gradient across the mitochondrial inner membrane established by the electron transport chain during the oxidative phosphorylation (proton leak). Proton leak uncouples the processes of electron transport/proton generation and ATP synthesis.
Identifier: GO:0017077
Parent terms: is a transmembrane transporter activity
